Organism: Homo sapiens
Source: miEAA, NPInter mature

microRNAs (4):
- hsa-miR-1306-3p
- hsa-miR-370-3p
- hsa-miR-532-3p
- hsa-miR-379-3p

microRNA set: WDR86
